ZNF142 (Homo sapiens): relations recorded in curated interaction databases

ZNF142 interacts with CACNG5 (IntAct/BioGRID) [PMID 28514442, 33961781]; CHMP5 (IntAct/BioGRID/HPRD) [PMID 16730941]; CIT (BioGRID) [PMID 31586073]; E2F1 (BIND) [PMID 12808131]; ECT2 (BioGRID) [PMID 31586073]; FBLN2 (BioGRID) [PMID 33961781]; FMR1 (IntAct) [PMID 31413325]; HNF4A (BIND) [PMID 14988562]; KIF23 (BioGRID) [PMID 31586073]; MAPK14 (IntAct/BioGRID) [PMID 20936779]; MAPT (IntAct) [PMID 26402096]; MAX (BIND) [PMID 12808131]; MCM2 (BioGRID) [PMID 25963833]; MYC (BIND) [PMID 12808131]; NOTCH2 (BioGRID) [PMID 33961781]; NR3C1 (BioGRID) [PMID 31182584]; NXF1 (BioGRID) [PMID 22658674]; PURG (BioGRID) [PMID 33961781]; RNF4 (BioGRID) [PMID 29180619]; RPL13 (BioGRID) [PMID 33961781]; RPL30 (IntAct/BioGRID) [PMID 28514442]; TAF1 (BIND) [PMID 12808131]; VIRMA (BioGRID) [PMID 29507755]; ZNF460 (BioGRID) [PMID 33961781].